Louping ill virus putative enchored capsid (core) protein
Homo sapiens, Enrichr library Virus-Host PPI P-HIPSTer 2020

Set type: human proteins that interact, or are predicted to interact, with a virus or viral protein
Resource: http://phipster.org/

Genes (22):
APP, ARHGEF4, BAG3, CBL, CDK2, CSNK2A1, CTNNB1, CUL1, ESR1, GRB2, GSK3B, HSPA4, MSN, NCOR1, PIK3R1, PSMD1, RPL13, SNX6, SRC, STAT3, VARS1, ZNF263
